Organism: Homo sapiens
Source: Enrichr library PFOCR Pathways 2023
Set type: genes read from a pathway figure of a published paper
Resource: https://pfocr.wikipathways.org/

Genes (9):
AHR, CCR10, CCR4, CCR6, IL21, IL22, IL22B, STAT3, TNF

Set: PMC5984668 F1
Study: PMC5984668
